sorafenib
Homo sapiens, DrugCentral

Targets (122):
- ABL1 (ABL proto-oncogene 1, non-receptor tyrosine kinase): pKd 6.89; kinase
- ABL2 (ABL proto-oncogene 2, non-receptor tyrosine kinase): pKd 5.89; kinase
- ARAF (A-Raf proto-oncogene, serine/threonine kinase): pIC50 8.15; kinase
- AURKA (aurora kinase A): pIC50 5.42; kinase
- AURKB (aurora kinase B): pKd 6.36; kinase
- AURKC (aurora kinase C): pKd 6.68; kinase
- AXL (AXL receptor tyrosine kinase): pKd 5.35; kinase
- BRAF (B-Raf proto-oncogene, serine/threonine kinase): inhibitor; mechanism of action; pKi 7.66; kinase
- CA7 (carbonic anhydrase 7): pKi 5.09; enzyme
- CDK14 (cyclin dependent kinase 14): pKd 5.54; kinase
- CDK15 (cyclin dependent kinase 15): pKd 5.54; kinase
- CDK17 (cyclin dependent kinase 17): pKd 5.8; kinase
- CDK19 (cyclin dependent kinase 19): pKd 6.6; kinase
- CDK2 (cyclin dependent kinase 2): pKd 5.06; kinase
- CDK3 (cyclin dependent kinase 3): pKd 5.42; kinase
- CDK5 (cyclin dependent kinase 5): pKd 5.21; kinase
- CDK7 (cyclin dependent kinase 7): pKd 6.85; kinase
- CDK8 (cyclin dependent kinase 8): pKd 6.51; kinase
- CDKL2 (cyclin dependent kinase like 2): pKd 6.89; kinase
- CDKL3 (cyclin dependent kinase like 3): pKd 6.31; kinase
- CIT (citron rho-interacting serine/threonine kinase): pKd 5.21; kinase
- CLK1 (CDC like kinase 1): pKd 5.12; kinase
- CSF1R (colony stimulating factor 1 receptor): pKd 7.55; kinase
- CSK (C-terminal Src kinase): pKd 5.54; kinase
- CSNK1A1 (casein kinase 1 alpha 1): pIC50 6.6; kinase
- DDR1 (discoidin domain receptor tyrosine kinase 1): pKd 8.82; kinase
- DDR2 (discoidin domain receptor tyrosine kinase 2): pKd 8.18; kinase
- EGFR (epidermal growth factor receptor): pIC50 8.53; kinase
- EPHA1 (EPH receptor A1): pKd 5.51; kinase
- EPHA2 (EPH receptor A2): pKd 5.7; kinase
- EPHA3 (EPH receptor A3): pKd 5.72; kinase
- EPHA4 (EPH receptor A4): pKd 5.89; kinase
- EPHA5 (EPH receptor A5): pKd 6.44; kinase
- EPHA6 (EPH receptor A6): pKd 6.62; kinase
- EPHA7 (EPH receptor A7): pKd 6.17; kinase
- EPHA8 (EPH receptor A8): pKd 6.02; kinase
- EPHB1 (EPH receptor B1): pKd 5.77; kinase
- EPHB2 (EPH receptor B2): pKd 5.72; kinase
- EPHB4 (EPH receptor B4): pKd 5.74; kinase
- EPHB6 (EPH receptor B6): pKd 6.62; kinase
- EPHX2 (epoxide hydrolase 2): pIC50 7.92; enzyme
- FGFR1 (fibroblast growth factor receptor 1): pKd 5.6; kinase
- FGFR2 (fibroblast growth factor receptor 2): pKd 5.57; kinase
- FGFR3 (fibroblast growth factor receptor 3): pKd 5.38; kinase
- FGR (FGR proto-oncogene, Src family tyrosine kinase): pKd 5.11; kinase
- FLT1 (fms related receptor tyrosine kinase 1): inhibitor; mechanism of action; pKd 7.51; kinase
- FLT3 (fms related receptor tyrosine kinase 3): inhibitor; mechanism of action; pKd 8.35; kinase
- FLT4 (fms related receptor tyrosine kinase 4): inhibitor; mechanism of action; pKd 7.8; kinase
- FRK (fyn related Src family tyrosine kinase): pKd 6.36; kinase
- FYN (FYN proto-oncogene, Src family tyrosine kinase): pKd 5.08; kinase
- HCK (HCK proto-oncogene, Src family tyrosine kinase): pKd 5.07; kinase
- HIPK1 (homeodomain interacting protein kinase 1): pKd 5.96; kinase
- HIPK2 (homeodomain interacting protein kinase 2): pKd 5.77; kinase
- HIPK3 (homeodomain interacting protein kinase 3): pKd 6.41; kinase
- HIPK4 (homeodomain interacting protein kinase 4): pKd 8.57; kinase
- HTR1A (5-hydroxytryptamine receptor 1A): pKi 5.93; gpcr
- HTR2A (5-hydroxytryptamine receptor 2A): pKi 5.71; gpcr
- HTR2B (5-hydroxytryptamine receptor 2B): pKi 7.25; gpcr
- HTR2C (5-hydroxytryptamine receptor 2C): pKi 6.38; gpcr
- HTR5A (5-hydroxytryptamine receptor 5A): pKi 5.48; gpcr
- HTR6 (5-hydroxytryptamine receptor 6): pKi 5.21; gpcr
- HTR7 (5-hydroxytryptamine receptor 7): pKi 5.15; gpcr
- INSR (insulin receptor): agonist; pIC50 5.28; kinase
- JAK3 (Janus kinase 3): pKd 5.14; kinase
- KDR (kinase insert domain receptor): inhibitor; mechanism of action; pKi 10.68; kinase
- KIT (KIT proto-oncogene, receptor tyrosine kinase): inhibitor; mechanism of action; pKd 7.8; kinase
- LCK (LCK proto-oncogene, Src family tyrosine kinase): pKd 5.57; kinase
- LIMK1 (LIM domain kinase 1): pKd 5.8; kinase
- LIMK2 (LIM domain kinase 2): pKd 5.02; kinase
- LYN (LYN proto-oncogene, Src family tyrosine kinase): pKd 5.52; kinase
- MAP2K5 (mitogen-activated protein kinase kinase 5): pKd 6.72; kinase
- MAP3K19 (mitogen-activated protein kinase kinase kinase 19): pKd 7; kinase
- MAP3K20 (mitogen-activated protein kinase kinase kinase 20): pKd 8.2; kinase
- MAP3K7 (mitogen-activated protein kinase kinase kinase 7): pKd 6.16; kinase
- MAP4K1 (mitogen-activated protein kinase kinase kinase kinase 1): pKd 5.32; kinase
- MAP4K4 (mitogen-activated protein kinase kinase kinase kinase 4): pKd 5.32; kinase
- MAP4K5 (mitogen-activated protein kinase kinase kinase kinase 5): pKd 5.8; kinase
- MAPK1 (mitogen-activated protein kinase 1): pIC50 6.96; kinase
- MAPK11 (mitogen-activated protein kinase 11): pKd 6.7; kinase
- MAPK12 (mitogen-activated protein kinase 12): pKd 5.12; kinase
- MAPK13 (mitogen-activated protein kinase 13): pKd 5.18; kinase
- MAPK14 (mitogen-activated protein kinase 14): pKd 6.59; kinase
- MAPK15 (mitogen-activated protein kinase 15): pKd 7.34; kinase
- MAPK3 (mitogen-activated protein kinase 3): pIC50 7.74; kinase
- MAPK9 (mitogen-activated protein kinase 9): pKd 5.44; kinase
- MERTK (MER proto-oncogene, tyrosine kinase): pKd 5.44; kinase
- MET (MET proto-oncogene, receptor tyrosine kinase): pIC50 5.24; kinase
- MKNK1 (MAPK interacting serine/threonine kinase 1): pKd 6.64; kinase
- MKNK2 (MAPK interacting serine/threonine kinase 2): pKd 6.89; kinase
- MUSK (muscle associated receptor tyrosine kinase): pKd 6.89; kinase
- MYLK2 (myosin light chain kinase 2): pKd 5.89; kinase
- MYLK3 (myosin light chain kinase 3): pKd 5.02; kinase
- MYO3B (myosin IIIB): pKd 5.15; kinase
- NLK (nemo like kinase): pKd 6.19; kinase
- NTRK1 (neurotrophic receptor tyrosine kinase 1): pKd 5.44; kinase
- NTRK2 (neurotrophic receptor tyrosine kinase 2): pKd 5.68; kinase
- NTRK3 (neurotrophic receptor tyrosine kinase 3): pKd 6.22; kinase
- PDGFRA (platelet derived growth factor receptor alpha): pKd 7.21; kinase
- PDGFRB (platelet derived growth factor receptor beta): inhibitor; mechanism of action; pKd 7.43; kinase
- PLK4 (polo like kinase 4): pKd 5.47; kinase
- RAF1 (Raf-1 proto-oncogene, serine/threonine kinase): inhibitor; mechanism of action; pKi 8.22; kinase
- RET (ret proto-oncogene): inhibitor; mechanism of action; pKd 8.13; kinase
- RIPK1 (receptor interacting serine/threonine kinase 1): pIC50 5.82; kinase
- RIPK2 (receptor interacting serine/threonine kinase 2): pKd 5.89; kinase
- RIPK3 (receptor interacting serine/threonine kinase 3): pIC50 4.84; kinase
- RPS6KA6 (ribosomal protein S6 kinase A6): pKd 5.12; kinase
- SLK (STE20 like kinase): pKd 6; kinase
- SRC (SRC proto-oncogene, non-receptor tyrosine kinase): pIC50 6.41; kinase
- SRMS (src-related kinase lacking C-terminal regulatory tyrosine and N-terminal myristylation sites): pKd 5.01; kinase
- STK10 (serine/threonine kinase 10): pKd 6.85; kinase
- STK33 (serine/threonine kinase 33): pKd 5.62; kinase
- STK36 (serine/threonine kinase 36): pKd 5.42; kinase
- TAOK1 (TAO kinase 1): pKd 6.27; kinase
- TAOK2 (TAO kinase 2): pKd 6.27; kinase
- TAOK3 (TAO kinase 3): pKd 5.57; kinase
- TEK (TEK receptor tyrosine kinase): pKd 5.68; kinase
- TGFBR2 (transforming growth factor beta receptor 2): pKd 5.16; kinase
- TIE1 (tyrosine kinase with immunoglobulin like and EGF like domains 1): pKd 7.17; kinase
- TNIK (TRAF2 and NCK interacting kinase): pKd 5.1; kinase
- TNK1 (tyrosine kinase non receptor 1): pKd 5.64; kinase
- TNNI3K (TNNI3 interacting kinase): pKd 6.55; kinase
- TTK (TTK protein kinase): pKd 5.46; kinase
